Disease: bilateral optic nerve hypoplasia
Species: Danio rerio
Database: Alliance of Genome Resources disease annotations
Description: An optic nerve disease characterized by isolated optic nerve hypoplasia or aplasia that has material basis in heterozygous mutation in the PAX6 gene on chromosome 11p13.
Identifier: DOID:0111531
Synonyms: familial bilateral optic nerve hypoplasia; ISOLATED OPTIC NERVE HYPOPLASIA; isolated optic nerve hypoplasia/aplasia; ONH
Parent terms: is a autosomal dominant disease; is a septooptic dysplasia; is a optic nerve disease
Evidence codes: IEA electronic annotation

Associated genes (2):
- pax6b (paired box 6b): implicated via orthology, IEA based on PAX6 (Hsa)
- pax6a (paired box 6a): implicated via orthology, IEA based on PAX6 (Hsa)
